Set: Human Oligo L5-6 OPALIN LDLRAP1
Species: Homo sapiens
Database: Enrichr library Allen Brain Atlas 10x scRNA 2021
Set type: marker genes of a cell type
Resource: https://portal.brain-map.org/

Up-regulated or higher (308):
AASS, ACER3, ADAP1, ADIPOR2, AK3, AMD1, AMER2, AMPD3, ANAPC5, ANK3, AP3B1, APBB1, APBB2, APLP1, APPBP2, ARHGEF2, ARID2, ARIH2, ATG13, ATG4C, BCAR1, BIN1, BTBD3, C1GALT1, CBR1,
CCDC122, CCDC144CP, CCP110, CD81, CDK18, CDK19, CECR2, CHD7, CIRBP, CLDND1, CLIC4, CNTN2, COG7, COX4I1, CPEB2, CPEB4, CRYAB, CRYL1, CTNNA3, CUEDC1, CYTH1, DENND5A, DHX29, DNAJB11, DNAJC6,
DPF3, DTWD2, DYNC1LI2, EFCAB11, EIF1B-AS1, EIF2B1, ELF2, EMC3, ENOSF1, ENTPD3-AS1, EPN2, EPS15, ERBIN, EZH1, FAM120B, FAM222A, FAM227B, FAXDC2, FBXO33, FBXO7, FMNL2, FNTA, FOXN2, FOXO1, FRYL,
FUT8, GATAD1, GATM, GCLC, GDI2, GLDN, GLTP, GNAI1, GNE, GOLGA7, GPM6B, GSN, HAPLN2, HECW2, HEXA, HHIP, HID1, HIKESHI, HIP1, HIPK2, HNRNPK, ICE1, IFT80, IL1RAPL1, INO80,
INSYN2B, IQGAP1, ITM2A, JAKMIP3, JUN-DT, KCNJ10, KCNJ2, KIF13A, KIF2A, KIF6, KMT2C, KRCC1, LAMP1, LAMP2, LARP6, LENG8, LIFR, LINC01089, LINC01630, LMAN2L, LMCD1-AS1, LOC100130691, LOC100507291, LOC101927768, LOC102546294,
LOC105379273, LOC389765, LRRC37A2, LRRC8D, LURAP1L-AS1, LZTS2, MACROH2A1, MAGI2-AS3, MAN2A1, MAP4K4, MAP4K5, MAP7, MARCKSL1, MBP, MBTD1, MCF2L, MEGF9, MEIS1, MFSD1, MFSD6, MGA, MLH3, MPP2, MPPE1, MRPS28,
MTFR1, MVB12B, MYO1E, NADK2, NAIP, NAP1L4, NASP, NCOA6, NDRG1, NDST1, NDUFV3, NEAT1, NEO1, NFKB1, NHLRC3, NIT1, NUTM2A-AS1, OTUD7B, P2RX7, PAG1, PALM2AKAP2, PAQR8, PATL1, PCBP2, PDE8A,
PEX3, PFDN2, PHLDB1, PHLPP1, PICALM, PIGK, PIP4K2A, PKP4, PLD1, PLEKHA7, PLEKHH1, POLK, PPA1, PPM1B, PPP2R2A, PPP2R2B, PPP2R3A, PRDX3, PREX1, PRKCQ, PRPF40A, PRRG1, PRTFDC1, PRUNE2, PSEN1,
PTCH1, PTMA, PTP4A2, PTPN12, PTPN13, PWWP2A, PXK, QDPR, QSER1, RAD51B, RAP1A, RASGRP3, RBX1, RCBTB1, RER1, RIF1, RNF220, ROCK1, RPL23A, RPS6KA5, RPS6KB1, RXYLT1, RYBP, SCARB2, SEC22A,
SEPTIN4, SEPTIN7, SH3D19, SH3GL3, SIK3, SILC1, SLAIN1, SLC12A2, SLC25A13, SLC25A44, SLC35B3, SLC38A2, SLC38A9, SLC44A1, SMA4, SMAD2, SMG7, SNX29, SORT1, SPATA6, SPTLC2, SQLE, SRGAP1, SRP54, SRRM1,
SRSF1, SRSF10, SRSF6, SS18, SSR3, ST3GAL4, STAG2, STARD7, STEAP1B, STK3, STRN, SUN2, SUPT20H, TASOR, TBC1D12, TBCB, TCP11L2, TCTA, TECPR2, TECR, TESK2, TF, TFEB, TGFA, TM2D1,
TMBIM6, TMC7, TMEM123, TMEM144, TMEM151A, TMEM165, TMEM168, TMEM184B, TMEM242, TMEM50B, TMEM87A, TRIM2, TTLL7, UNC5B, USP54, USP8, VPS4B, VSTM2B, WASHC4, WASHC5, WDR59, XIST, YPEL2, ZBTB1, ZDHHC9,
ZFHX4, ZFP82, ZKSCAN1, ZMAT1, ZNF444, ZNF652, ZNF708, ZNF780B

Down-regulated or lower (219):
ADAM22, ADK, AGO3, AHI1, AKAP9, AMBRA1, ANKRD10, ANKRD36C, APBA1, ARFGEF1, ARIH1, ARPP21, ATG7, ATP1A1, ATP1B3, ATRX, BABAM2, BACH2, BIRC6, BPTF, BRWD1, BTBD9, C11orf58, CAMSAP2, CBFA2T2,
CCDC91, CDKAL1, CELF1, CEP350, CEP85L, CERT1, CHCHD3, CHD2, CKB, CLOCK, CMSS1, COG5, COP1, CPEB3, CSMD1, CSMD2, CSMD3, CTDSPL, CUL1, CUL3, CYRIB, DCAF10, DDHD1, DENND1A, DENND4A,
DMXL1, DNAAF9, DNM1L, DPYSL2, DYNC1I1, EHBP1, EIF4A2, ELAVL3, ENAH, ENO2, EPB41L3, ERC1, EVI5, FAM135A, FAM169A, FBXL17, FBXL20, FTX, FUS, FUT9, FYN, GALK2, HECTD4, HERC1, HMBOX1,
HSD17B12, IDS, IGF1R, KATNBL1, KAZN, KIF3A, KRIT1, LARGE1, LINC00342, LOC100506990, LOC102724356, LRPPRC, LRRC37A3, LRRFIP2, LRRTM3, MAN1A2, MAP1B, MAP2K4, MAP4K3, MAPK1, MAPK10, MAPRE2, MAPT, MARK3, MDH1,
MEMO1, METTL15, MICAL3, MICU3, MLLT10, MNAT1, MON2, MORF4L2, MT-ATP6, MT-CO1, MT-ND4, MTX2, MYO6, NAP1L1, NAV2, NCKAP1, NCOA1, NCOA2, NDFIP1, NEBL, NEMF, NFIB, NKTR, NME7, NOVA1,
NR3C1, NR3C2, NRDC, OGT, OSBPL8, OSBPL9, PDS5A, PDS5B, PEBP1, PHACTR1, PHC3, PI4KA, PKD2, PKN2, PLCB1, PLEKHA5, PNISR, POU2F1, PPFIA2, PPP1R9A, PPP2R5E, PPP3CB, PREPL, PRKCB, PSMD1,
PTPRJ, PUM1, PUM2, RAB2A, RAB3GAP1, RABEP1, RALGPS1, RAPGEF4, RB1CC1, RBM33, REV3L, RFX3, RFX7, RGS7, RHOT1, RNGTT, RORA, RSF1, RUFY3, SCG5, SCLT1, SDCCAG8, SERPINI1, SKIC3, SLC41A2,
SMARCA2, SNAP91, SOS1, SPIN1, SRSF11, STAG1, STAU2, SUPT3H, SYT11, TAB2, TAF15, TANC2, TBC1D22A, TBCK, TENT2, TFDP2, TNIK, TNRC6A, TOP2B, TRA2A, TRAPPC9, TRIM9, TRIP12, TTC14, TTC7B,
U2SURP, UBR1, ULK4, VAMP2, VAPA, VEZT, VPS53, VPS54, VPS8, VTI1A, WDR17, WDR7, ZC3H12B, ZCCHC7, ZHX3, ZMYM2, ZNF148, ZNF609, ZRANB2
